miRNA-mediated gene silencing by inhibition of translation
Bos taurus, Gene Ontology annotations

An RNA interference pathway in which microRNAs (miRNAs) block the translation of target mRNAs into proteins. Once incorporated into a RNA-induced silencing complex (RISC), a miRNA will typically mediate repression of translation if the miRNA imperfectly base-pairs with the 3' untranslated regions of target mRNAs.

Identifier: GO:0035278
Synonyms: down regulation of translation involved in gene silencing by miRNA; down-regulation of translation involved in gene silencing by miRNA; downregulation of translation involved in gene silencing by miRNA; gene silencing by miRNA, negative regulation of translation; miRNA mediated inhibition of translation; negative regulation of translation involved in gene silencing by microRNA
Parent terms: is a negative regulation of translation; is a miRNA-mediated post-transcriptional gene silencing
Aspect: biological process
Evidence codes: IBA biological aspect of ancestor; IEA electronic annotation; ISS sequence or structural similarity

Genes annotated directly (12):
- AGO2 (argonaute RISC catalytic component 2): involved in, IEA; ISS
- AGO3 (argonaute RISC catalytic component 3): involved in, IEA; ISS
- AGO4 (argonaute RISC component 4): involved in, IEA
- AJUBA (ajuba LIM protein): involved in, ISS; IBA; IEA
- EIF4G1 (eukaryotic translation initiation factor 4 gamma 1): involved in, IEA
- EIF6 (eukaryotic translation initiation factor 6): involved in, ISS
- LIMD1 (LIM domain containing 1): involved in, ISS; IBA; IEA
- RBM4 (RNA binding motif protein 4): involved in, ISS; IEA
- TNRC6A (trinucleotide repeat containing adaptor 6A): involved in, IEA
- TRIM71 (tripartite motif containing 71): involved in, ISS
- WTIP (WT1 interacting protein): involved in, IBA
- ZFP36 (ZFP36 ring finger protein): involved in, IEA; ISS
